# 18668134-SuppTable8

Organism: Homo sapiens
Source: Harmonizome dataset GeneSigDB Published Gene Signatures
Set type: PubMedID
Association: gene-PubMedID associations by PubMedID of publication reporting gene signature
Measurement: association by data aggregation

Genes (12):
DLX2, DLX1, HOXB8, PBX2, HOXA1, HOXB9, HOXA10, MEIS2, PBX3, HOXA3, HOXA7, HOXA4

Study: PMID:18668134
Link: http://genesigdb.org/genesigdb/signaturedetail.jsp?signatureId=18668134-SuppTable8
